Disease: Warburg micro syndrome 2
Species: Homo sapiens
Database: Alliance of Genome Resources disease annotations
Description: A Warburg micro syndrome that has material basis in autosomal recessive inheritance of homozygous or compound heterozygous mutation in the RAB3GAP2 gene on chromosome 1q41.
Identifier: DOID:0110717
Synonyms: MICRO SYNDROME 2; WARBM2
Parent terms: is a Warburg micro syndrome
Evidence codes: IAGP association of genotype and phenotype

Associated genes (1):
- RAB3GAP2 (RAB3 GTPase activating non-catalytic protein subunit 2): implicated, IAGP
